Compound: GW352430A
Species: Homo sapiens
Database: Probes & Drugs

Targets (4):
- CDK1 (cyclin dependent kinase 1): biochemical pActivity 6.54
- CDK6 (cyclin dependent kinase 6): inhibitor; biochemical pActivity 5.67
- CSNK2A2 (casein kinase 2 alpha 2): inhibitor; biochemical pActivity 5.68
- CDK2 (cyclin dependent kinase 2): inhibitor; biochemical pActivity 6.03
